Organism: Drosophila melanogaster
Source: GTRD 18.06
Method: at least one ChIP-seq meta-cluster of the factor in the promoter, -1000 to +100 bp from the transcription start site

Bound genes (384):
rt, Hrd3, dnc, lncRNA:CR43963, CG42637, CG7330, tmod, bowl, wtrw, GstT4, CG1632, CG1142, mir-2491, CG13501, for, Ca-alpha1T, sls, tutl, eIF2Bbeta, CG45065, CG45064, Pgant9, E(z), Paics, CG43736,
Fkbp14, Nup35, MED15, lncRNA:CR43700, AMPdeam, anox, Cpr72Eb, IntS6, Apoltp, Ucp4A, lncRNA:CR32636, asRNA:CR43243, FBgn0019643, Nepl19, CG7849, Rnp4F, Ten-a, spz3, Lmpt, prage, SCOT, yin, Zasp52, pico, sick,
l(1)G0320, Gapdh2, Cyp310a1, Amun, lncRNA:CR45234, CG17778, CadN, Timp, FBgn0028336, Ptpmeg2, AnxB10, CG11151, CG31145, Vinc, lncRNA:CR44619, Cpr65Ea, E(spl)mdelta-HLH, PCB, lncRNA:CR44366, CG43814, CG3009, CG10713, Pde6, RpS28b, Ugalt,
asRNA:CR44293, nord, mamo, CG4297, CG44838, lncRNA:CR45984, CBP, lncRNA:CR42657, brwl, chb, lncRNA:CR44149, lncRNA:CR43716, Alh, CG8483, MRP, GV1, Oat, CG32772, lncRNA:CR44721, psq, pigs, Tsp5D, dysf, ds, RasGAP1,
stumps, moody, Rdh1, wake, CG2930, Btk, CG3655, Fatp2, CG5966, CG31174, asRNA:CR44179, bves, Svil, Fhos, Inx2, lncRNA:CR45650, CG13204, Hers, MYPT-75D, CG8034, CG4914, IP3K2, CG32137, DNaseII, CG2865,
CG34417, ph-p, CG17075, CG46308, Dsp1, CG10165, twz, CG42784, CG9815, CG12643, CG32115, CG17896, CG15784, sds22, CG15529, Jheh1, asRNA:CR45827, lncRNA:CR43434, Nepl20, Karl, lncRNA:CR43837, Mkp3, lncRNA:CR43940, amon, Dpit47,
Adk3, PKD, CG11041, CG1764, CG7737, lncRNA:CR44636, PHDP, CG9921, orion, Lamtor3, fws, CG12316, GstZ2, CG31778, Teh4, hebe, lncRNA:CR44547, lncRNA:CR45419, CG34056, Ac78C, Pih1D1, Kal1, Sidpn, CG6178, Ac13E,
Sarm, rdgC, sdt, Pde11, RluA-1, CG32687, lncRNA:CR44096, nw, Dpp10, Gyc76C, Msp300, lncRNA:CR45721, scny, CG32100, shep, Drat, bib, Tak1, ana, asRNA:CR44512, Cnep1r2, MFS18, CG1602, Duox, AsnS,
CG3168, CG18622, CG11964, Brf, lncRNA:CR44867, chas, Lpin, jbug, Ugt302E1, Rtel1, nej, Gmap, ND-ASHI, CG13101, aru, Kah, CR43096, lncRNA:CR45906, tou, Ugt302K1, mgl, lncRNA:CR45421, sug, lncRNA:CR44222, Mhcl,
p38a, CG45544, CG4586, Tgi, mtgo, Treh, tRNA:Gln-TTG-2-1, CG13631, E(spl)m7-HLH, Hayan, CG32767, Swt1, PTPMT1, PIG-G, stg, tRNA:Leu-CAA-2-2, mrt, FBgn0086031, MFS10, CHES-1-like, CG42268, CG31431, CG10433, cry, CG32720,
out, CG15646, Osi24, unc-5, CG9784, CG31176, Keap1, CG1635, bbx, Hexo2, blot, CG2816, CG34289, magu, Fer2LCH, Lip4, FBgn0265180, CG8100, spidey, DIP1, SLIRP1, app, ct, dpr14, osp,
Ldh, Acox57D-d, dmGlut, asRNA:CR44429, Obp99b, CG42353, lncRNA:CR44299, tRNA:Glu-CTC-3-1, FBgn0265191, prtp, Stt3A, Fim, Sptr, lncRNA:CR44091, lncRNA:CR44635, Tet, Msr-110, CG31523, cpo, lncRNA:CR42794, lncRNA:CR34335, Sqor, DIP-eta, P5CDh1, SCaMC,
Hsdl2, px, Csk, lncRNA:CR44681, tRNA:Met-CAT-1-2, ND-75, E(spl)m2-BFM, Oscillin, Tsp42El, CG31808, spri, Hs3st-A, Rubicon, lncRNA:CR44605, daw, OtopLa, CG1208, FBgn0259700, Setd3, Gbs-76A, jigr1, CG8142, CG5254, CG13921, lncRNA:CR44723,
gce, CG3603, cmb, CG4496, CG13931, lncRNA:CR44810, Fer1HCH, CG14434, heca, Mec2, SP2353, CG32512, CG5758, lncRNA:CR45399, org-1, CG1607, RhoGAP18B, scaRNA:MeU5-C46, CG14984, sha, mir-276a, CG6231, l(2)k09848, CG15628, CG2772,
sNPF, CG12268, CG34221, CG44569, loco, Syx4, asRNA:CR46264, lncRNA:CR44199, CG9522, CG14502, peb, HmgZ, CG5535, ASPP, Hpf1, sdk, Reph, CG15822, lncRNA:CR45820, Mgstl, CG3625, CG10527, lncRNA:CR31840, zormin, His3.3B,
Mal-A5, CG1888, CG43658, fw, Cht7, capu, lncRNA:CR44712, lncRNA:CR46090, lncRNA:CR43287

Factor: spab (space blanket)
